Gene list: GOMF_POTASSIUM_CHANNEL_ACTIVITY
Species: Homo sapiens
Database: MSigDB 2026.2.Hs, GO molecular function
Description: potassium channel activity
Exact source: GO:0005267

Members (122):
KCNJ3 KCNA10 KCND2 AQP1 KCNK5 KCNA2 LRRC26 MCOLN3 TMEM43 KCNK9 P2RX7 KCNH5 KCNT1 KCNQ4 KCNJ13 KCNJ15 KCNK3 KCNU1 KCNJ14 GRIK5 KCNJ1 KCNG4 KCNK4 KCNK10 KCNA1
KCND3 KCNMB3 KCNN1 KCNE2 KCNK17 KCNJ5 LRRC55 KCNJ9 PKD2 KCNG2 KCNH4 KCNH6 HCN4 GRIK3 GRIK2 KCNJ10 KCNJ8 KCNK15 KCNS1 KCNE4 KCNK1 KCNJ4 LRRC38 KCNQ1 KCNC4
KCNK2 HCN3 KCNH8 KCNN3 KCNMA1 KCNA7 TMEM175 KCNMB2 KCNJ12 TRPM5 KCNK16 KCNG3 CCDC51 KCNN4 KCNC3 KCNA5 TMEM38A KCNE5 KCNK12 KCNV2 KCNK13 KCNIP2 KCNE3 KCNB2 KCNB1
KCNG1 KCNC1 KCNK18 KCNMB1 KCNAB2 KCNA3 KCNQ2 KCNA4 GRIK4 KCNJ6 KCNQ5 KCNT2 KCNMB4 KCNS2 KCNJ18 KCNH2 KCNQ3 CCT8L2 KCNJ16 TMEM38B KCNJ2 KCND1 KCNK7 KCNE1 GRIK1
KCNH3 KCNK6 KCNF1 MCOLN1 KCNS3 LRRC52 KCNH7 KCNAB3 ABCC8 ABCC9 KCNJ11 HCN2 KCNH1 SNAP25 HCN1 KCNV1 KCNN2 KCNA6 KCNC2 KCNAB1 SCN2B PKD2L1
